# susceptibility to natural killer cell mediated cytotoxicity

Organism: Mus musculus
Source: Gene Ontology annotations
Aspect: biological process
Evidence codes: IBA biological aspect of ancestor; IDA direct assay; IEA electronic annotation; ISO sequence orthology

The process of causing a cell to become susceptible to natural killer cell mediated cytotoxicity.

Genes annotated directly (5):
- Cadm1 (cell adhesion molecule 1): involved in, IDA PMID:15811952; IBA; IEA; ISO
- Nectin2 (nectin cell adhesion molecule 2): involved in, IEA; ISO
- Pvr (poliovirus receptor): involved in, ISO
- Raet1b (retinoic acid early transcript beta): acts upstream of or within, IDA PMID:12645935
- Ulbp1 (UL16 binding protein 1): acts upstream of or within, IDA PMID:12645935

Identifier: GO:0042271
Synonyms: susceptibility to natural killer cell mediated cell death; susceptibility to natural killer cell mediated cell killing; susceptibility to NK cell mediated cell death; susceptibility to NK cell mediated cell killing; susceptibility to NK cell mediated cytolysis; susceptibility to NK cell mediated cytotoxicity
Parent terms: is a positive regulation of natural killer cell mediated cytotoxicity
